tRNA 2'-phosphotransferase activity
Sus scrofa, Gene Ontology annotations

Catalysis of the reaction: 2'-phospho-[ligated tRNA] + NAD+ = mature tRNA + ADP ribose 1'',2''-phosphate + nicotinamide + H2O. This reaction is the transfer of the splice junction 2-phosphate from ligated tRNA to NAD+ to produce ADP-ribose 1'-2' cyclic phosphate.

Identifier: GO:0000215
Parent terms: is a phosphotransferase activity, alcohol group as acceptor; is a catalytic activity, acting on a tRNA
Aspect: molecular function
Evidence codes: IBA biological aspect of ancestor; IEA electronic annotation

Genes annotated directly (1):
- TRPT1 (tRNA phosphotransferase 1): enables, IEA; IBA
